Organism: Mus musculus
Source: Gene Ontology annotations
Aspect: biological process
Evidence codes: IBA biological aspect of ancestor; IGI genetic interaction; IMP mutant phenotype; ISO sequence orthology; ISS sequence or structural similarity

Genes annotated directly (4):
- Ncmap (noncompact myelin associated protein): involved in, ISS; IBA; ISO
- Prx (periaxin): involved in, IMP PMID:10839370
- Dicer1 (dicer 1, ribonuclease type III): involved in, IMP PMID:20463238; IMP PMID:20805985
- Itgb4 (integrin beta 4): acts upstream of or within, IGI with Pmp22 PMID:29315582

GO term: peripheral nervous system myelin formation
The process in which the wraps of cell membrane that constitute myelin are laid down around an axon by Schwann cells in the peripheral nervous system.
Identifier: GO:0032290
Synonyms: myelin formation in peripheral nervous system; peripheral nervous system myelin sheath formation
Parent terms: is a myelin assembly; part of myelination in peripheral nervous system
